# L-glutamine:sodium symporter activity

Organism: Homo sapiens
Source: Gene Ontology annotations
Aspect: molecular function
Evidence codes: IDA direct assay; IEA electronic annotation; ISS sequence or structural similarity

Enables the transfer of a solute or solutes from one side of a membrane to the other according to the reaction: L-glutamine(out) + Na+(out) = L-glutamine(in) + Na+(in).

Genes annotated directly (1):
- SLC38A7 (solute carrier family 38 member 7): enables, IDA PMID:28416685; ISS; IEA

Identifier: GO:0140902
Synonyms: glutamine:sodium symporter activity; sodium:glutamine symporter activity; sodium:L-glutamine symporter activity
Parent terms: is a neutral L-amino acid:sodium symporter activity; is a L-glutamine transmembrane transporter activity; is a alanine:sodium symporter activity
